GO term: cell morphogenesis
Species: Danio rerio
Database: Gene Ontology annotations
Description: The developmental process in which the size or shape of a cell is generated and organized.
Identifier: GO:0000902
Synonyms: cellular morphogenesis
Parent terms: is a anatomical structure morphogenesis
Child terms with annotated genes: epithelial cell morphogenesis (8); unidimensional cell growth (2); formation of radial glial scaffolds (1); platelet morphogenesis (2); cell morphogenesis involved in neuron differentiation (281); cell projection morphogenesis (306); anterior lateral line nerve glial cell morphogenesis involved in differentiation (2); posterior lateral line nerve glial cell morphogenesis involved in differentiation (6); lens fiber cell morphogenesis (4); endothelial to hematopoietic transition (10)
Aspect: biological process
Further genes annotated only to more specific terms: 343
Evidence codes: IBA biological aspect of ancestor; IDA direct assay; IEA electronic annotation; IGI genetic interaction; IMP mutant phenotype

Genes annotated directly (6):
- akap12b (A-kinase anchoring protein 12b): acts upstream of or within, IDA PMID:17575056
- tet3 (tet methylcytosine dioxygenase 3): acts upstream of or within, IGI with tet2 PMID:28926578; IMP PMID:28926578
- tet2 (tet methylcytosine dioxygenase 2): acts upstream of or within, IGI with tet3 PMID:28926578; IMP PMID:28926578
- cdh2 (cadherin 2, type 1, N-cadherin (neuronal)): acts upstream of or within, IMP PMID:9007241 | involved in, IBA
- neo1a (neogenin 1a): acts upstream of or within, IMP PMID:31399534
- vangl2 (VANGL planar cell polarity protein 2): acts upstream of or within, IMP PMID:12105418

Genes annotated directly: involved in, IBA (17):
cdh28, cdh12b, cdh5, cdh1, nckap1, cdh8, cdhr5-rs, cap2, cdh26.1, cdhr5a, cdh24a, cdhr5b, cdh7a, cdh15, cdh24b, cdh12a, cyfip1

Genes annotated directly: involved in, IEA (5):
- fat3a (FAT atypical cadherin 3a)
- fat3b (FAT atypical cadherin 3b)
- frya (FRY microtubule binding protein a)
- fryb (FRY microtubule binding protein b)
- fryl (FRY like transcription coactivator)
